Organism: Canis lupus familiaris
Source: Gene Ontology annotations
Aspect: molecular function
Evidence codes: IEA electronic annotation

Genes annotated directly (1):
- UGDH: enables, IEA

GO term: UDP-glucose 6-dehydrogenase activity
Catalysis of the reaction: H2O + 2 NAD+ + UDP-alpha-D-glucose = 3 H+ + 2 NADH + UDP-alpha-D-glucuronate.
Identifier: GO:0003979
Parent terms: is a oxidoreductase activity, acting on the CH-OH group of donors, NAD or NADP as acceptor
